microRNA set: positive regulation of transcription factor catabolic process (GO:1901485)
Species: Rattus norvegicus
Database: miEAA, GO Annotations indirect mature

microRNAs (1):
- rno-miR-350
